regulation of ureteric bud formation
Mus musculus, Gene Ontology annotations

Any process that modulates the developmental process pertaining to the initial formation of the ureteric bud from the Wolffian duct.

Identifier: GO:0072106
Parent terms: is a regulation of mesonephros development; is a regulation of epithelial tube formation; is a regulation of animal organ morphogenesis
Regulates: regulates ureteric bud formation
Child terms with annotated genes: positive regulation of ureteric bud formation (4)
Aspect: biological process
Evidence codes: ISO sequence orthology

Genes annotated directly (1):
- Gdnf (glial cell line derived neurotrophic factor): involved in, ISO

Further genes annotated to more specific terms (3):
- Gata3 (GATA binding protein 3)
- Six1 (sine oculis-related homeobox 1)
- Six4 (sine oculis-related homeobox 4)
